Organism: Homo sapiens
Source: miEAA, miRPathDB GO Biological process mature

microRNAs (4):
hsa-miR-199a-5p, hsa-miR-200a-3p, hsa-miR-140-5p, hsa-miR-223-3p

microRNA set: renal vesicle morphogenesis
